Disease: Joubert syndrome 15
Species: Rattus norvegicus
Database: Rat Genome Database disease ontology annotations
Description: A Joubert syndrome characterized by ataxia, hypotonia, delayed psychomotor development, and variable mental retardation that has material basis in homozygous mutation in the CEP41 gene on chromosome 7q32.
Identifier: DOID:0110984
Synonyms: JBTS15
Parent terms: is a Joubert syndrome; is a digenic disease; is a intellectual disability
Evidence codes: ISO sequence orthology

Genes annotated directly (1):
- Cep41 (centrosomal protein 41): ISO from OMIM; ISO from ClinVar PMID:16199547
